Colorectal Neoplasms
Homo sapiens, Enrichr library PhenGenI Association 2021

Set type: genes mapped to variants associated with a trait
Resource: https://www.ncbi.nlm.nih.gov/gap/phegeni

Genes (248):
AASDHPPT, ACOXL, AIFM1P1, AOPEP, APOBEC2, ARHGEF4, ATF1, ATOH1, ATP5PBP4, ATXN2, B9D2, BABAM1, BARX1, BICC1, BMP2, BMP4, BNIP3P26, BRAP, BRCA2, BTF3P7, C3orf85, CABLES2, CASC20, CAVIN2, CCAT2,
CCDC190, CCND2, CCNG1, CCSER1, CDH1, CDKN2A-AS1, CDKN2B-AS1, CENPC, CFAP418-AS1, CFTRP1, CHCHD4P2, CLEC3A, COL15A1, COLCA1, COX6B1P1, CSRNP3, CUBN, CYCS, CYP17A1, CYP24A1, CYRIB, DACT1, DCBLD1, DIP2B, DNMT3AP1,
DPP10, DPP6, DUSP10, DUSP4, ECT2L, EGLN3, EIF3H, ELOVL5, ERAP1, ERVFRD-3, ETV6, FAM182A, FBP1, FBP2, FGFR2, FGFR3P3, FOXL1, FRY, GALNT12, GALNT3, GATA3, GBA1LP, GDPD5, GMCL1, GOLGA2P9,
GPATCH1, GPR143, GREM1, GRIA1, GSDMC, GUCY1A2, HCN1, HMGB3P15, HNF1B, HOXB1, HOXB2, HSPA12A, HSPH1, KCNH1, KLHL18, KRT18P28, KRT18P42, KRT18P63, KRT8, KRT8P22, LAMA5, LAMC1, LARP4, LIMA1, LINC00290,
LINC00536, LINC00583, LINC00681, LINC00709, LINC01121, LINC01235, LINC01475, LINC02145, LITAF, LOC100131315, LOC101928167, LOC101928923, LOC101928989, LOC102724651, LOC90768, LRIG1, LRRC4C, LSAMP, LY86, MACF1, MALRD1, MAN2A1, MAP3K1, MAPK6P2, MECOM,
MED10, MEIS1-AS2, MEX3B, MGAT4A, MGAT5B, MIR3164, MIR3925, MIR4291, MIR4418, MIR4659B, MIR4693, MIR4758, MIR5580, MIR6130, MIR6808, MMP2, MORC1, MRPL42P4, MRPL57P6, MRPS31P1, MTHFD2P4, MTND1P36, MTX1, MXRA8, MYEOV,
MYNN, MYRF, NABP1, NEK10, NFKBIZ, NKX2-3, NOS1, NPAS3, NPM1P5, NXN, OTUD7A, PANDAR, PCNX1, PDIA4, PFDN4, PITX1-AS1, PNMA8A, POLD3, POU2AF3, PREX1, PSMC1P8, PTPN23, QRSL1P2, RAD21, RAD51B,
RALY, RETREG3, RHPN2, RNA5SP299, RNA5SP404, RNGTT, RPL17P25, RPL17P33, RPL18P9, RPL21P119, RPL21P43, RPL21P46, RPL24P7, RPL26P19, RPL27AP8, RPL31P4, RPL36P14, RPL39P30, RPL7P40, RPS21, RPS23P3, RPS27P4, RPS2P1, RPS3AP46, SALL4P5,
SCAF8, SCG5, SERPINH1, SH2B3, SHROOM2, SLC22A3, SLC25A28, SMAD7, SMIM21, SMLR1, SNN, SNRPCP19, SPSB2, ST8SIA2, SUCLA2, SYMPK, SYNJ2, TBX3, TCF7L2, TDP2, TENT5A, TERT, TFEB, TGFB1, TMC3,
TMEM200A, TMEM220-AS1, TMTC1, TNS3, TOMM22P4, TPH2, TRMT9B, TSHZ1, UBA52P7, UBE2CP4, UBQLN4P2, UTP23, VN1R84P, VTI1A, WDR95P, WNK1, WNT4, XKR5, XPOTP1, YRDCP1, ZMIZ1-AS1, ZNF492, ZPLD1
